Relations of Homo sapiens EREG in curated interaction databases, through Pathway Commons

EREG interacts with CFTR (IntAct) [PMID 35156780]; CXCL9 (IntAct/BioGRID) [PMID 32296183]; EGF (IntAct) [PMID 28988771]; EGFR (IntAct/BioGRID/HPRD) [PMID 9419975, 28988771, 36202915]; ERBB4 (IntAct/BioGRID/HPRD) [PMID 9419975, 28988771]; JAZF1 (IntAct) [PMID 35016035]; LGALS1 (IntAct/BioGRID) [PMID 26186194, 28514442]; MS4A13 (IntAct/BioGRID) [PMID 32296183]; NINJ2 (IntAct/BioGRID) [PMID 32296183]; NRG1 (IntAct) [PMID 28988771]; OLFM4 (IntAct/BioGRID) [PMID 32296183]; RAB4A (IntAct/BioGRID) [PMID 26186194, 28514442, 33961781]; TMX4 (IntAct/BioGRID) [PMID 26186194, 28514442, 33961781].